# hydranencephaly

Organism: Homo sapiens
Source: Harmonizome dataset DISEASES Text-mining Gene-Disease Association Evidence Scores
Set type: disease
Association: gene-disease associations from automated text-mining of biomedical literature
Measurement: association by text-mining

Genes (21):
FLVCR2, ETV2, KDELR1, SLURP1, ZMYND10, STXBP1, MDM4, CDK11A, SPSB1, COL4A1, FKTN, NDUFS4, CSH1, CSH2, FLNA, FGFR3, MDM2, F5, ENO2, NPPA, CD68
